Gene set: slc23a1
Organism: Homo sapiens
Source: Harmonizome dataset GeneRIF Biological Term Annotations
Set type: biological term
Association: gene-biological term associations from literature-supported statements describing functions of genes
Measurement: association by literature curation
solute carrier family 23 (ascorbic acid transporter), member 1. The absorption of vitamin C into the body and its distribution to organs requires two sodium-dependent vitamin C transporters. This gene encodes one of the two transporters. The encoded protein is active in bulk vitamin C transport involving epithelial surfaces. Previously, this gene had an official symbol of SLC23A2. Alternatively spliced transcript variants encoding different isoforms have been found for this gene. [provided by RefSeq, Dec 2008] (NCBI Entrez Gene Database, 9963)

Genes (5):
- ESR1 (estrogen receptor 1)
- MMP3 (matrix metallopeptidase 3)
- MMP9 (matrix metallopeptidase 9)
- SLC23A1 (solute carrier family 23 member 1)
- SLC23A2 (solute carrier family 23 member 2)
